Organism: Mus musculus
Source: Mouse Genome Informatics, Mammalian Phenotype annotations of single-gene genotypes

Genes whose perturbation gives this phenotype (1):
- Lamp2 (lysosomal-associated membrane protein 2): Lamp2<tm1.2Ces>/Y PMID:34459252

Phenotype: increased circulating troponin T level
greater than the normal concentration in the blood of troponin T (TnT), a cardiac regulatory protein that controls the calcium mediated interaction between actin and myosin; elevated serum cardiac troponin T levels are highly sensitive and specific indicators of myocardial injury and used in the diagnosis of myocardial infarction
Identifier: MP:0031078
Parent terms: is a increased circulating troponin level
